# POU3F4 (POU class 3 homeobox 4)

Organism: Homo sapiens
Source: RegNetwork

Targets (6):
GCG HNRNPU POU3F1 POU3F2 POU3F3 POU3F4
